Organism: Homo sapiens
Source: MSigDB 2026.2.Hs, KEGG MEDICUS pathways

Members (7):
- GRIN1 (glutamate ionotropic receptor NMDA type subunit 1)
- GRIN2A (glutamate ionotropic receptor NMDA type subunit 2A)
- GRIN2B (glutamate ionotropic receptor NMDA type subunit 2B)
- GRIN2C (glutamate ionotropic receptor NMDA type subunit 2C)
- GRIN2D (glutamate ionotropic receptor NMDA type subunit 2D)
- GRIN3A (glutamate ionotropic receptor NMDA type subunit 3A)
- GRIN3B (glutamate ionotropic receptor NMDA type subunit 3B)

Gene set: KEGG_MEDICUS_REFERENCE_TRANSPORT_OF_CALCIUM
Pathway Definition from KEGG: Glutamate -> NMDAR -> Ca2+. Transport of calcium. Pathway ID: N00970. Pathway type: Reference. Pathway class: nt06544 Neuroactive ligand signaling.
Exact source: N00970
